Compound: A-119637
Species: Homo sapiens
Database: Probes & Drugs

Targets (12):
- ADRA1A (adrenoceptor alpha 1A): antagonist; biochemical pActivity 8.6
- ADRA1B (adrenoceptor alpha 1B): antagonist; biochemical pActivity 8.3
- ADRA1D (adrenoceptor alpha 1D): antagonist; biochemical pActivity 9.6
- ADRA2A (adrenoceptor alpha 2A): biochemical pActivity 7.11
- ADRA2B (adrenoceptor alpha 2B): biochemical pActivity 7.15
- ADRA2C (adrenoceptor alpha 2C): biochemical pActivity 7.13
- DRD1 (dopamine receptor D1): biochemical pActivity 5.21
- DRD2 (dopamine receptor D2): biochemical pActivity 7.3
- HTR1A (5-hydroxytryptamine receptor 1A): biochemical pActivity 5.26
- HTR1B (5-hydroxytryptamine receptor 1B): biochemical pActivity 5.26
- HTR1D (5-hydroxytryptamine receptor 1D): biochemical pActivity 5.26
- HTR1F (5-hydroxytryptamine receptor 1F): biochemical pActivity 5.26
